Set: retinoic
Species: Homo sapiens
Database: Harmonizome dataset GeneRIF Biological Term Annotations
Set type: biological term
Association: gene-biological term associations from literature-supported statements describing functions of genes
Measurement: association by literature curation

Genes (310):
ABCA1, ABCB1, ABCG2, ADAP1, ADH1C, AFP, AGER, AGO3, AHR, AJUBA, AKAP8, AKR1B10, AKR1C3, ALB, ALDH1A1, ALDH1A2, ALDH1A3, ALDH2, ANP32B, APC, APOD, APOM, APP, AQP1, AQP3,
AREG, ARID5A, ARL6IP5, ASXL2, ATM, ATP7A, BBC3, BCL2, BCL2L1, BCO1, BCOR, BMP2, BMP4, BRCA1, BRD7, BTG2, CACYBP, CAMK2G, CASP8, CCDC26, CCL2, CCL24, CCND3, CCNE1, CCR3,
CD180, CD1C, CD1D, CD38, CD40, CDH5, CDK2, CDK5, CDK9, CDKN1A, CDKN1B, CDKN2A, CDX2, CEBPA, CEBPB, CEBPE, CHUK, CLIP1, CNOT9, CNTF, CRABP1, CRABP2, CREB1, CREBBP, CTNNB1,
CTNNBIP1, CUL3, CYP26A1, CYP26B1, CYP26C1, CYP27A1, CYP2S1, DAB2, DDIT3, DHRS9, DHX58, DICER1, DIXDC1, DLX4, DMP1, DRD2, DROSHA, DUOX2, ELANE, EP300, ESR1, ESR2, ETV1, ETV6, FAS,
FCER2, FGF4, FGFR2, FHIP2B, FOS, FOXO3, FOXP3, FZR1, GABPA, GABRR1, GCNT1, H4C16, HAL, HDAC3, HES1, HIF1A, HMMR, HOXC4, HOXC6, HSP90AA2P, HSPA9, ICAM1, ICMT, ID1, ID2,
IFIH1, IFIT1, IFIT3, IFNB1, IFNE, IFNG, IGF1, IGF2, IL17A, IL1B, IL2, IL4, IL6, IRF1, ITGB2, JUN, KDM6A, KLF5, KLK10, KLK5, KLK7, KMT2D, KRT13, LBR, LCN2,
LCP2, LRP2, LTBR, LYN, MAGED2, MAVS, MDK, MECOM, MED1, MED15, MED25, MIR10A, MIR137, MIR146A, MIR148B, MIR152, MIR29B1, MIR29C, MIR9-1, MMP1, MMP9, MNAT1, MRC2, MSRA, MUC4,
MUC5AC, MYADM, MYC, MYCN, NAA10, NANOG, NAV2, NCAM1, NCF2, NCOA1, NCOA3, NCOR2, NEDD9, NEU4, NF1, NFKB2, NOS3, NPM1, NR0B2, NR2F1, NR2F2, NR4A2, NRDC, NRIP1, NTRK2,
NUCLEOLIN, ORMDL3, P2RX7, PARG, PCK1, PDK4, PDX1, PHB2, PHF8, PIK3CB, PIK3CG, PKD1, PLAT, PML, PNPLA6, POMC, POR, POU5F1, PPARA, PPARG, PRAME, PREP, PRKCD, PRKCQ, PRNP,
PTGDS, PTGS1, PTGS2, PTK2, PTOV1, PTPA, RAB15, RAE1, RAF1, RARA, RARB, RARG, RARRES1, RBP1, RBP2, RBP4, RDH10, RDH16, RELA, REST, RET, RIGI, RNF125, RORA, RXRA,
RXRB, SELE, SFTPB, SH3BGRL3, SIRT1, SKI, SLC10A2, SLC6A6, SMAD2, SMAD3, SMAD4, SMPD1, SNW1, SOD2, SOX9, SP1, SP110, SP3, SPI1, STAT1, STAT2, STAT5B, STRA13, STRA6, TFF3,
TGFB1, TGM2, TGM4, THBD, THRA, TIMP1, TJP1, TLR3, TLR5, TLR7, TLR9, TNF, TNFRSF10A, TNFSF10, TOP2B, TP63, TRIB1, TRIM25, TRIM32, UBE2D3, URGCP, USP15, VDR, VEGFA, VEGFB,
VEGFC, WNT1, WNT11, WNT4, WNT5A, WRN, WT1, WTIP, XDH, ZIC1
